Thiolactomycin
Homo sapiens, DSigDB

Evidence: ChEMBL activity

Targets (4):
- POLB (DNA polymerase beta): Potency 25118.9 nM
- MPHOSPH8 (M-phase phosphoprotein 8): Potency 50118.7 nM
- APEX1 (apurinic/apyrimidinic endodeoxyribonuclease 1): Potency 1995.3 nM; Potency 1000.0 nM
- RECQL (RecQ like helicase): Potency 8912.5 nM; Potency 39810.7 nM
